Organism: Saccharomyces cerevisiae S288C
Source: Gene Ontology annotations
Aspect: biological process
Evidence codes: IBA biological aspect of ancestor; IEA electronic annotation; IMP mutant phenotype

Genes annotated directly (7):
- RIB2 (bifunctional DRAP deaminase/tRNA pseudouridine synthase RIB2): involved in, IMP PMID:4555411; IMP PMID:5366000; IEA
- RIB3 (3,4-dihydroxy-2-butanone-4-phosphate synthase RIB3): involved in, IMP PMID:5366000; IEA; IBA
- FMN1: involved in, IEA
- RIB7 (2,5-diamino-6-(ribosylamino)-4(3H)-pyrimidinone 5'-phosphate reductase): involved in, IMP PMID:5366000; IEA
- RIB4 (lumazine synthase RIB4): involved in, IMP PMID:5366000; IMP PMID:7559556; IEA; IBA
- RIB5: involved in, IMP PMID:7814407; IBA; IEA
- RIB1 (GTP cyclohydrolase II): involved in, IMP PMID:4555411; IMP PMID:5366000; IEA; IBA

GO term: riboflavin biosynthetic process
The chemical reactions and pathways resulting in the formation of riboflavin (vitamin B2), the precursor for the coenzymes flavin mononucleotide (FMN) and flavin adenine dinucleotide (FAD).
Identifier: GO:0009231
Synonyms: riboflavin anabolism; riboflavin biosynthesis; riboflavin formation; riboflavin synthesis; vitamin B2 biosynthesis; vitamin B2 biosynthetic process
Parent terms: is a riboflavin metabolic process; is a water-soluble vitamin biosynthetic process; is a flavin-containing compound biosynthetic process
